Gene list: spermatid(WBbt:0006800)
Species: Caenorhabditis elegans
Database: WormEnrichr library Anatomic Associations WormBase 2018
Set type: genes associated with an anatomical structure

Genes (15):
- ced-4 (Cell death protein 4)
- csr-1 (Piwi domain-containing protein)
- fem-3 (Sex-determination protein fem-3)
- fer-1 (C2 domain-containing protein;Sperm vesicle fusion protein fer-1)
- hsp-12.6 (SHSP domain-containing protein)
- hsp-16.2 (Heat shock protein hsp-16.2;SHSP domain-containing protein)
- inx-11 (Innexin;Innexin-11)
- inx-12 (Innexin-12)
- msp-3 (Major sperm protein 3)
- snf-10 (Transporter)
- spe-10 (Palmitoyltransferase spe-10)
- spe-12 (uncharacterized protein)
- spe-38 (uncharacterized protein)
- spe-41 (Transient receptor ion channel domain-containing protein)
- spe-9 (Sperm transmembrane protein 9)
